GO0004032 alditol:nadpposi 1 oxidoreductase activity
Homo sapiens, miEAA, miRWalk GO mature

microRNAs (10):
hsa-miR-98-5p hsa-miR-193b-3p hsa-miR-342-5p hsa-miR-20a-5p hsa-miR-186-5p hsa-miR-34a-5p hsa-let-7b-5p hsa-miR-1226-3p hsa-miR-7-5p hsa-miR-155-5p
